# mmu04060 Cytokine cytokine receptor interaction

Organism: Mus musculus
Source: miEAA, miRWalk Pathways mature

microRNAs (61):
- mmu-let-7a-5p
- mmu-miR-494-3p
- mmu-let-7b-5p
- mmu-miR-455-3p
- mmu-miR-301b-3p
- mmu-miR-200c-3p
- mmu-miR-21a-5p
- mmu-miR-146a-5p
- mmu-miR-140-5p
- mmu-miR-19b-3p
- mmu-miR-221-3p
- mmu-miR-15a-5p
- mmu-miR-7b-5p
- mmu-miR-181a-5p
- mmu-miR-466l-3p
- mmu-miR-17-5p
- mmu-miR-125b-5p
- mmu-miR-429-3p
- mmu-miR-149-5p
- mmu-miR-503-5p
- mmu-miR-27b-3p
- mmu-miR-758-3p
- mmu-miR-298-5p
- mmu-miR-200a-3p
- mmu-miR-34b-5p
- mmu-miR-340-5p
- mmu-miR-122-5p
- mmu-miR-222-3p
- mmu-miR-20b-5p
- mmu-miR-362-5p
- mmu-miR-135b-5p
- mmu-miR-150-5p
- mmu-miR-26a-5p
- mmu-miR-20a-5p
- mmu-miR-16-5p
- mmu-miR-30a-5p
- mmu-miR-142a-3p
- mmu-miR-124-3p
- mmu-miR-9-5p
- mmu-miR-351-5p
- mmu-miR-29b-3p
- mmu-miR-31-5p
- mmu-miR-219a-5p
- mmu-miR-93-5p
- mmu-miR-200b-3p
- mmu-miR-449a-5p
- mmu-miR-223-3p
- mmu-miR-145a-5p
- mmu-miR-106b-5p
- mmu-mir-483
- mmu-miR-190a-5p
- mmu-miR-155-5p
- mmu-miR-24-3p
- mmu-miR-30e-5p
- mmu-miR-425-5p
- mmu-miR-370-3p
- mmu-miR-541-5p
- mmu-miR-210-3p
- mmu-miR-136-5p
- mmu-miR-297a-5p
- mmu-miR-324-3p
